# epoxide hydrolase activity

Organism: Drosophila melanogaster
Source: Gene Ontology annotations
Aspect: molecular function
Evidence codes: IBA biological aspect of ancestor

Catalysis of the reaction: an epoxide + H2O = an ethanediol.

Genes annotated directly: enables, IBA (4):
- Jheh2 (Juvenile hormone epoxide hydrolase 2)
- Jheh1 (Juvenile hormone epoxide hydrolase 1)
- Jheh3 (Juvenile hormone epoxide hydrolase 3)
- CG10602 (uncharacterized protein)

Identifier: GO:0004301
Parent terms: is a ether hydrolase activity
Child terms with annotated genes: juvenile hormone epoxide hydrolase activity (3); cis-stilbene-oxide hydrolase activity (3)
